# ZNF383 human tf ARCHS4 coexpression

Organism: Homo sapiens
Source: Enrichr library ARCHS4 TFs Coexp
Set type: genes whose expression correlates most with the named gene across public RNA-seq samples
Resource: http://amp.pharm.mssm.edu/archs4

Genes (299):
ABC7-42404400C24.1, AC007016.3, AC010886.2, AC073065.3, AC110926.4, AC156455.2, ACBD7, ACOT11, ADAMTS4, ADAMTSL3, ADAT2, ALG14, AP1M1, AP1S3, AP4S1, APOOL, ASB3, ATP1A4, ATXN3, BCAS4, BCDIN3D, BNIP3P37, C15orf40, C2CD3, C2orf81,
C2orf92, C4orf36, C5AR2, C8orf76, CA5A, CABP4, CCDC122, CCDC27, CCDC38, CDKL5, CEP112, CFAP92, CFAP97D1, CHST12, CHST6, CIAO3, CLN3, CLN5, CLYBL, CMB9-22P13.1, CNKSR3, COQ10BP2, CTC-281F24.3, CTD-2046J7.1, CTD-2521M24.4,
CYB5R5, CYP20A1, CYSLTR1, DAPK2, DGKG, DISP2, DOCK8-AS1, EBPL, EFCAB11, EFCAB12, ELAVL1, F2RL3, FAABTP, FAM151B, FAM153CP, FAM177A1, FAM221A, FAM228B, FAM241A, FBXL18, FBXL20, FGD5, FOXL2NB, FRK, FTO,
GABPB2, GAPDHP1, GAPDHP15, GAPDHP2, GAPDHP21, GAPDHP24, GAPDHP27, GAPDHP28, GAPDHP33, GAPDHP36, GAPDHP38, GAPDHP40, GAPDHP41, GAPDHP44, GAPDHP45, GAPDHP46, GAPDHP52, GAPDHP61, GAPDHP62, GAPDHP63, GAPDHP64, GAPDHP65, GAPDHP66, GAPDHP67, GAPDHP68,
GAPDHP69, GAPDHP70, GAPDHP71, GAPDHP73, GAPDHP75, GCC2, GEMIN6, GPN2, GRM6, GRPEL2P2, GTF2IRD2, HCAR1, HELB, HERC2P5, HERC2P8, HINFP, HMGB1P39, HNRNPA1P54, HTN3, HYKK, IDO2, IZUMO2, KAT7, KCNJ14, KCNJ15,
KCNK6, KCNU1, KICS2, KLHL33, KPNA5, KPTN, L2HGDH, LASP1NB, LINC02210, LRRC57, LYPD5, MAPKAPK5, MCF2L2, METTL21A, METTL2B, METTL8, MGAT4C, MGC2752, MIPOL1, MORN3, MPLKIP, MPV17L, MRM1, MTCYBP16, MTO1,
MYLK3, NEDD4, NEK5, NKAP, NMNAT1, NOS1, NPFFR1, NSMCE2, NSRP1, NUDT13, ODF2L, OLA1P3, OPA3, OPHN1, OR7D2, OR7E94P, ORAI2, ORC4, ORC6, OTUD6B, P2RX5-TAX1BP3, PCDHA4, PCDHB1, PDE4C, PEX26,
PGBD4, PIGL, PKD1L2, PLEKHD1, PMCHL1, PNO1, POFUT3, POLR2C, POLR2J3, PROS2P, PRR19, PSPN, QTGAL, RASGRP3, RILPL1, RP11-153I24.5, RP11-153M7.3, RP11-286N22.8, RP11-293I14.2, RP11-307A17.2, RP11-347H15.2, RP11-378G13.2, RP11-44N17.1, RP11-570L14.1, RP11-586D19.1,
RP11-667F9.1, RP3-340B19.2, RP5-1000K24.2, RPAP2, RPP14, RPS6KA5, RSPH3, SAG, SBF2, SCAND2P, SCIMP, SENP7, SH2D3A, SHISA9, SLC14A2, SLC25A16, SLC27A5, SLC28A2, SLC35E4, SLC36A2, SLC60A2, SLC67A2, SLC9A4, SPACA6, SPC25,
SPDYE16, SPINK9, SPIRE2, SPRY2, SPRYD4, SSTR2, STRC, STX17, TAS2R19, TAS2R63P, TBC1D8B, TCEANC2, TERB1, TLCD2, TMED10P1, TMED10P2, TMEM116, TMEM161BP1, TMEM182, TMEM192, TMEM212, TMEM213, TOGARAM2, TRIM72, TRIM73,
TSLIG3C, TSPAN10, TTC7B, UBXN2A, USHBP1, VTI1A, WDPCP, WTIP, XKR9, XPNPEP3, YARS2, YIPF4, YWHAQP5, ZBTB25, ZBTB8A, ZBTB8B, ZDHHC24, ZHX1-C8orf76, ZKSCAN3, ZNF121, ZNF26, ZNF268, ZNF273, ZNF283, ZNF320,
ZNF333, ZNF346, ZNF431, ZNF445, ZNF491, ZNF493, ZNF506, ZNF527, ZNF554, ZNF556, ZNF562, ZNF616, ZNF665, ZNF70, ZNF713, ZNF726, ZNF774, ZNF788P, ZNF791, ZNF793, ZNF8, ZNF850, ZNF891, ZNF969P
